Organism: Homo sapiens
Source: DisGeNET, curated associations
Class: Disease or Syndrome

Associated genes (4):
- SRP72 (signal recognition particle 72): score 0.31; CTD; 0 papers
- CSF2 (colony stimulating factor 2): score 0.30; CTD; 1 papers
- DNAJC21 (DnaJ heat shock protein family (Hsp40) member C21): score 0.30; CTD; 0 papers
- ERCC6L2 (ERCC excision repair 6 like 2): score 0.30; CTD; 0 papers

Disease: Bone Marrow failure syndromes
UMLS: C2931245
